CSAG1
Homo sapiens, miEAA, miRTarBase mature

microRNAs (3):
hsa-miR-186-3p, hsa-miR-222-3p, hsa-miR-93-3p
